GO term: dol-P-Man:Man(1)GlcN-acyl-PI alpha-1,6-mannosyltransferase activity
Species: Dictyostelium discoideum
Database: Gene Ontology annotations
Description: Catalysis of the transfer of an alpha-D-mannosyl residue from dolichol-P-mannose to Man(1)-GlcN-acyl-PI, forming an alpha-(1->6)-D-mannosyl-D-mannose linkage. This transfers the second mannose to the GPI precursor.
Identifier: GO:0120563
Synonyms: glycosylphosphatidylinositol-mannosyltransferase II activity; GPI-MT-II activity
Parent terms: is a alpha-1,6-mannosyltransferase activity; is a GPI mannosyltransferase activity
Aspect: molecular function
Evidence codes: IBA biological aspect of ancestor

Genes annotated directly (1):
- DDB_G0280891 (phosphatidylinositol glycan, class V): enables, IBA
